Organism: Danio rerio
Source: Gene Ontology annotations
Aspect: molecular function
Evidence codes: IEA electronic annotation

Genes annotated directly (2):
- cyb5r4 (cytochrome b5 reductase 4): enables, IEA
- cyb5r2 (cytochrome b5 reductase 2): enables, IEA

GO term: cytochrome-b5 reductase activity, acting on NADH
Catalysis of the reaction: 2 Fe(III)-[cytochrome b5] + NADH = 2 Fe(II)-[cytochrome b5] + NAD+ + H+.
Identifier: GO:0090524
Parent terms: is a cytochrome-b5 reductase activity, acting on NAD(P)H
